# MNT (MAX network transcriptional repressor) (part 1 of 5)

Organism: Homo sapiens
Source: GTRD 20.06
Method: at least one ChIP-seq meta-cluster of the factor in the promoter, -1000 to +100 bp from the transcription start site

Bound genes (14166):
HEY1, RNASEK-C17orf49, UQCR10, MIRLET7IHG, GABPB2, BCCIP, EHD1, LDHD, AC068418.1, POFUT1, FKBP15, SMC1B, ARID1B, ZSCAN21, SUMO2, PTCD1, PRDX3, NSUN3, ZNF511, AL161668.1, MYO5B, ZNF827, H2AC10P, ZNF561-AS1, GRHL3,
LZTS2, METTL14, CACNB3, MOV10L1, TMEM248, ENSG00000257878, CEP126, TUBD1, SPIN4, YIPF2, PANK4, TSNAX-DISC1, ODAD3, ENSG00000280020, CA5BP1, ANXA2R, HSPA1L, EIF6, STX18-AS1, STK38, CCDC169, TRPC4AP, MIR762HG, SNX30, LINC01376,
PPP4C, LOC107984827, BSN, ENSG00000256128, STKLD1, CPNE4, PUF60, MIX23, AC011498.1, ENSG00000186184, PLA2G4A, NMRK1, MIR4659B, AC084871.1, RGS12, SDHAF3, ZFP90, TRAF6, ENSG00000279259, ENSG00000216331, CLDND2, YRDC, ESPL1, ING3, DCTN4,
LOC101929657, AC087623.2, AL731575.1, EZH1, TMSB4XP4, ZNF19, AFAP1L2, TRMT61A, SCD, FAM81B, ERI2, DESI2, MIR3188, LPCAT4, RN7SL138P, PIH1D1, LOC105376944, CRYBG2, PAOX, ENSG00000224361, HAUS7, ANKEF1, SLC25A20, AC117394.2, VSIG10,
TUBA1A, ZNF644, OSTF1, PFN4, KRT27, ENSG00000254973, DNAJB2, SLC36A4, FBXW5, ATP6V0E2, SPACA9, ENSG00000267002, NPHP4, DDX19A-DT, RUNDC3B, USP35, ERCC3, NUP155, CORO1B, RINL, FAM219A, PHRF1, LINC02418, YAP1, ALPL,
GEMIN4, LINC01012, EHBP1L1, NEK10, NOB1, PRUNE2, GCNT1, AMDHD2, KRT42P, GUF1, CLDN14-AS1, ENSG00000280904, MFSD1, FAM86DP, CLPX, NFS1, FAF2, HDDC3, GSDMA, WTAPP1, MAP3K3, ENSG00000279799, CLOCK, GPD1, RHOBTB1,
ENSG00000228616, COL6A1, MTERF3, LOC105371006, UFC1, MAD2L2, PFKFB2, DPYSL4, NRXN3, CD164, ADRA1D, ENSG00000272192, CROCCP2, TRIM69, KNTC1, TEFM, OTUD7B, HP, MTRR, RPS20, MED9, PISD, ROBO3, BRICD5, IKZF3,
PCAT7, KAZN, SUGT1-DT, CD63-AS1, ZCWPW2, ZNF611, NCAPD3, ENSG00000233008, CR559946.2, URI1, ESD, TIMM23, IRF2BP1, MIR506, SHANK1, CAPN1-AS1, SEL1L, STX5-DT, CARD10, TUBGCP3, FAM86JP, AC135782.3, TUBA3FP, C11orf65, HNRNPL,
LOC100507250, EHMT2, IFRD2, ENSG00000278773, NUDT4, SNORA16A, ENSG00000216775, ENSG00000269961, SDF4, WWC1, KCNS1, RPSA, HIF1AN, CALR, NPY1R, MON1A, CCNT1, ENSG00000223620, C7orf57, LYPLA1, LOC124904154, CHTF8, AMN1-AS1, C8orf33, PPAN,
ENSG00000253257, COLGALT1, HSP90AA1, RYR3, TRIM59, TTI2, AC006238.1, SETDB1, PIMREG, AKIRIN2, AC012615.1, RNU6-1066P, CDKAL1, PUM1, MRPS9, DIAPH1, ATP11C, LENG8, SMPD4BP, PROSER3, RPS19BP1, CFLAR-AS1, CCS, UBXN7, FAAP24,
A1BG, AL645608.4, PARAIL, SMYD3, MCM6, ADSS1, TXNIP, ZNF37BP, ENSG00000281126, ATG7, LIPG, WAPL-DT, DCAF4, SIRAL1, TATDN3, RNU4-2, ENSG00000225975, RFXANK, SNORD115-30, SEC24A, IGHVIII-2-1, NHP2, ATL3, ZNF579, LINC02363,
RAP1GDS1, ZFP36L1, TEAD2, KLC1, FGF22, TEDC2, MGME1, FRMD1, GABPA, ACACA, ATP10D, RMC1, RASA4, LRRC32, STX16, AGAP1, PTS, LDAF1, GLIPR1L2, SSTR5-AS1, SYNJ2, ENSG00000235010, UBE2Q2P2, AC138932.5, API5,
DHX33, ZNF821, MCM5, SLC35A1, RAB4A, AFMID, VPS37A, STX7, DNAI4, MEST, SLC38A5, MTDH, MED10, MLXIP, NUDT9, TOGARAM1, USP42, CLSTN1, PACSIN2, IER3, ENSG00000260274, TAFA2, ATP13A4, VTRNA1-1, ZNF843,
KDM6A, YJU2, ENSG00000234535, SDE2, ENSG00000279861, ENSG00000180071, LMAN1, ZFPM1, SLX4IP, FADS2, CENPI, DNAAF4, RECQL, FAM13A, SRSF11, MAB21L3, CDK6-AS1, SNORA57, ZNF354B, SLC14A2, AC091564.6, CDV3, CYSTM1, MBTPS2, YTHDC1,
FILIP1L, ANO1, BLVRB, ENSG00000258777, PTBP2, BABAM2, JPX, ENSG00000225442, TMEM116, DYNC2I2, GPBP1L1, NCALD, GPR176, HMBS, DCUN1D4, DENND2D, RAB8B, AC087749.2, UBFD1, DIS3L2, ATP5F1A, CDS2, TXNL4B, AC254629.1, C17orf75,
NEDD4L, YAE1, MTHFD1, POLR2L, THAP6, ACVR2A, CCDC6, SACK1G, ENSG00000259788, EIF5, DCAF16, DDX6, TMOD2, BLOC1S3, LCP1, SH3BP5L, SPAG8, PURA, TRPM7, ULBP2, PRAG1, SLC4A2, AL353622.2, FOCAD-AS1, TIMM17B,
NDUFA7, RELN, PPP1CA, MIR4482, RALBP1, RRP7BP, ANKMY1, AFG3L2, YBEY, ABCC5-AS1, TMEM50A, HSPH1, RNU6-2, VPS36, RANBP6, RIT1, NKIRAS2, NEUROD4, MRFAP1, PRSS38, AGPAT4, EID1, SHKBP1, ENSG00000144785, CSE1L-DT,
ALG12, JMY, AC211476.2, KLHL27, EIF3J-DT, USP1, ENSG00000279368, DUSP7, ENSG00000229900, CABYR, SYF2, THUMPD1, ARL13B, MMEL1, NMT2, SPECC1, ZNF248, PEBP4, TNPO1, ENSG00000264187, LINC02593, ICAM3, ZNF2, TBCC, LINC00898,
TMC4, PTPDC1, ENSG00000202360, LINC01347, CCT2, FOXK2, BRME1, ZNF542P, SNORA74B, RPGRIP1L, ALDH7A1, ZDHHC12, RHOA, AMER1, CEP57L1, AQP3, CCDC85C, DDX28, LINC01671, DCP1A, FANCI, PRKCA, AC008735.2, COTL1, ZCCHC7,
RAET1K, LOC105274304, PCDH1, LARP4B, DNAH11, SUSD6, ANK2, GAS2L3, ANAPC7, ZNF708, AC135050.5, IKZF4, AL161785.3, ENSG00000226435, EIF4EBP1, TIMM50, PPIE, ENSG00000251131, STOML2, ZNF503-AS2, CDK8, CHMP4A, CITED1, ABCA3, SPCS3-AS1,
SLC25A5, FARS2, FAM185A, SNORD104, EFCAB12, PDIK1L, ENSG00000259843, ENSG00000256500, ABCC10, HMCN1, REXO2, SPINK4, REL-DT, AC004803.1, RYR1, RHPN1, ZKSCAN3, DCTN2, NFATC4, KMT5C, RPS4XP16, DTD2, GLUD1, TLN1, ILF3-DT,
ECE1, TMEM97, RN7SL417P, PRR14, ANKMY2, PTPN6, FLCN, LINC00662, ENSG00000260233, ADAMTS14, RABL2A, HNRNPD, CYP39A1, HAL, MYO9A, HTT, TSPYL2, ATXN2, H2AC16, AKR1C2, LINC00552, DAB1, TRIM37, CBX8, KDM4B,
HPS3, MBD2, DDX3X, GNL3, DPY19L3, ATP5MK, RRAS2, AL355075.4, CLN8-AS1, HPS1, KCTD2, SMUG1, DLG2, ARRDC2, PSTPIP2, ENSG00000205464, NFIA, MIEF1, ENSG00000271616, SMIM30, RPAP1, RPAP2, POLR1E, CIB1, FCSK,
SPCS2, ENSG00000277112, IFI16, MFSD8, COL14A1, EXOC2, CCNO-DT, MTMR10, ZNF232-AS1, FAIM, ARL2-SNX15, CCNI2, ABCC12, ALG11, AL158835.2, ZNF256, CISH, ENSG00000246250, LINC03146, PLXNB1, ZNF213-AS1, IARS1, SLC30A9, AC118754.2, MTX3,
PLSCR4, CCN2, LINC01484, AK1, DRG2, GNPDA1, PTCD3, WWC2, MIR320A, ENGASE, UBE2V1, MIR200C, ADGRG1, CAPN1, PRRC2C, TMC8, LINC03102, TESK2, PALM2, TEAD1, MIR4538, NRN1L, BBS12, TNFSF12-TNFSF13, ENSG00000277324,
SUGT1P4-STRA6LP-CCDC180, MTREX, GOSR2, ENSG00000225098, UQCC4, NAXE, CENPX, TMEM63C, AC006116.9, CFAP299, ORC5, PPT1, RIOX2, ZNF638, RUVBL1, COA5, BARD1, HCFC2, CADPS, LIPT1, ARHGAP33, PPT2-EGFL8, AIFM3, UBE2H, LTV1,
WDR59, PRELID1, FNDC3A, DLG1, CPSF4, RPS2P7, XPNPEP1, RNF103, KIF2C, TSN, CAMK2N1, DMAC2L, ZNF217, MED26, MS4A6A, RPL19, ERH, EIF1AD, FAM43A, TNFSF12, MAP1LC3B, MSANTD2-AS1, ENSG00000251569, AL353770.3, ZNF830,
NFIX, MXRA8, LINC02614, ZNF767P, ZNF56P, ZNF451, ENSG00000256950, MKRN2, PLEKHA4, NOC4L, TUFM, RAB14, ODR4, RPS24, KCNAB1, CCDC169-SOHLH2, ENSG00000227803, AIMP2, AC019254.1, MICAL1, ENSG00000259786, PRKCG, AGGF1, IP6K2, RHOQ,
ZNRD2, FBXL17, AC005332.1, ZSCAN22, APEH, RHOH, AL133551.1, ATP6V1E1, GLT8D2, ENSG00000264545, AL118522.1, WFS1, JOSD2, ENSG00000166848, ERCC4, ENSG00000275944, RWDD2A, PDE8A, AC091212.1, RAB3A, AKAP1-DT, AC128709.1, TK2, ENSG00000281501, NELL2,
ATP5PF, SNRPC, RPS7, FGD2, HSPA5-DT, CENPS, PER2, ID2-AS1, FBXO25, FPGT, HAGH, ZHX1-C8orf76, TTC7A, LOC100289230, HERPUD2-AS1, RNF32-DT, DDX27, GGA1, CCDC106, FNBP1, ENSG00000235522, SULT2B1, MRPS10, CHMP1B, KAT6B,
FAM234A, BCL3, ENSG00000269590, TCF3, CD27-AS1, TIMM10, ARHGAP1, CPM, GATC, AP1S3, CCDC148, RACK1, MTX1, MIR5093, RRP1, CTDNEP1, ABHD5, VMP1, ENSG00000259164, LMNB1, EBP, DELEC1, CHID1, CPA1, ENSG00000273331,
USP2-AS1, SAR1A, FASN, ENSG00000234062, CELF3, PRMT9, AC139530.1, CENPF, ENSG00000272269, RNF145, C10orf95-AS1, QNG1, ZAP70, CCNB2, ARFGEF2, NIT1, ATP1B3, BACC1, BEX4, FKBP10, ZMYND10, GAS1RR, TMEM220-AS1, SNRPA1-DT, HSPA5,
ENSG00000228350, COL5A1, SMARCAD1, CCDC171, ENSG00000253415, RAF1, LINC01117, ABHD17C, ZNF584, AC009961.1, INTS1, NUCB1, RNU7-195P, ARHGAP45, SCARNA2, MIR4512, BISPR, C8orf74, ENSG00000237601, SNAP23, FGF9, SLC35D4, MED30, ENSG00000281311, SQLE-DT,
AC006947.1, ENSG00000167807, CTSV, DNASE1L2, GLI1, EMG1-1, HNRNPH3, LINC02154, PRKAG1, FBXO9, ZNF813, PTTG1IP, GLS, AC135279.4, ENSG00000268510, MIR1293, ABHD14B, ZNF551, VEZT, TBC1D3P2, CDK9, KGD4, AC100793.2, SIK3, CACNA1E,
CSRP1, ENSG00000262302, GTPBP1, ETAA1, ENSG00000232903, BBS4, STX5, ENSG00000280186, FUT8, GLRX2, TRAF4, CETN3-AS1, PTPRG-AS1, VPS16, SRSF2, LOC102724159, MAPKAPK5, LOXL3, C2CD3, NELFB, STEAP1, ZNF653, CDC27, CELF1, MSRB1,
LOC124903667, ZNF607, TSNAX, ENTREP1, SNIP1, ENSG00000224358, HMGXB3, ZNF764, LOC100996660, CARMIL1, MVK, GLRX3, ADARB1, AURKB, AL023806.1, HSPA14, GBA2, ELL, AC020765.2, GPAT3, C3orf52, DST, MEIS3, ADAT3, DYNLT3,
C6orf52, FTCDNL1, TENT2, KAT2A, TTF1, CHURC1-FNTB, PIN4, RAC1, MPDU1-AS1, HS1BP3-IT1, METTL2A, ENSG00000281938, SYNJ2BP-COX16, CACNA1D, SERPINE3, PRICKLE3, STMP1, MSL2, SPOCD1, FARP1, RPS11, LINC01091, SRRM2, CUL4A, AIDA,
RWDD3, PSME4, ZNF775, CFL1, MALSU1, NCBP2, ENSG00000278406, BABAM1, MYH9-DT, FRG1BP, KSR2, PLAA, ZNF761, COG3, TMT1B, AC090109.1, ENSG00000278982, AC025262.1, ENSG00000257953, EDA2R, ENSG00000228737, SREBF1, LAPTM4B, STAMBP, ENSG00000200084,
FBLN1, DDX39B, SLC7A5P1, SPCS3, IQGAP2, ZSWIM7, Z82244.2, HEATR3, TNNT1, AC231533.1, KCNF1, SUGCT, SLC25A48, DLGAP1-AS6, MSR1, CA11, ANAPC10, TNFAIP3, AC099508.1, FAM167A, SASS6, TMC7, ENSG00000276418, ENSG00000267395, FNDC3B,
ZNF709, DMKN, LINC03100, SUGP1, ENSG00000182621, ALYREF, GCLM, PI4K2B, AFTPH, NBR1, TMEM161B-DT, EGFL8, LINC02579, INTS6L-AS1, PIGP, CBX3, LRPPRC, AL049780.2, PAN3, TDRD7, AMT, ZBTB7B, TRIM55, RANGRF, BCRP8,
AL359878.1, RNU4-41P, ICE1, THAP9-AS1, TEX14, PTDSS2, ENSG00000267314, ZNF575, ENSG00000173366, BTNL9, ENSG00000250129, FNTA, ENSG00000232022, PIGX, IDI1, LINC01555, ARPIN-AP3S2, PLAU, KLHL38, HARBI1, LETM2, FBXL19-AS1, ACADS, PSIP1, DNASE2,
ISCU, C1orf174, ZBTB35, SLC27A1, PELI1, HRH3, CDH15, POGLUT1, C9orf78, MIR132, ENSG00000203804, SELENOS, TMEM245, NEU3, SDC1, CDC14B, LINC02275, SART1, ISY1-RAB43, TYMS, PPFIA4, MIR4754, ENSG00000260526, EVA1CP1, APRT,
ARHGAP5, FUOM, SRSF3, SSH1, RMND5A, TAF2, ARHGEF26, IRF2-DT, TNFRSF10A, NREP, LOC124900430, IFNAR2, AL360268.1, PFKFB3-AS1, NDRG1, SMG7-AS1, TSPAN13, ARFIP1, ATG14, SHC1, MYL2, COL6A4P1, GPAT4, CNNM3, CCSER2,
UBR2, TUBB4B, DNAJA3, SP1, PITPNA-AS1, FLYWCH2, RAB11B, WDR18, ENSG00000250299, ENSG00000254670, RABGAP1L, VCF1, APOLD1, LRWD1, DRAM2, ENSG00000283299, LTN1, SEL1L2, ENSG00000260156, SCARNA16, CALHM5, SHMT1, ENSG00000279204, DTNB, DENND6A,
WDR53, ENSG00000269533, NR2C2, ENSG00000245958, ENSG00000233797, FNTB, ATG4A, IZUMO2, PRKCH-AS1, MYO10, THNSL1, DDX55, ENSG00000231207, SFXN2, SUCLG2-DT, ZNF610, VAMP8, ENSG00000267740, VCPKMT, MIR4759, ERICH6-AS1, CCDC142, PRKAR2A, ENSG00000270992, ZNF408,
TOLLIP, SPATA7, AATF, AL139288.1, RSPH1-DT, QSER1, PDS5B, ABCF1, SELENOK, TTC36-AS1, CNBD2, AHCYL2, VPS35, PPP1R16A, WWTR1-AS1, CSTF3, AQP10, ATAD5, GDPD5, PRKD1, YWHAB, NCAPH, USP36, E2F5, PLAUR,
ENSG00000269403, LINC-PINT, NIF3L1, GTSF1, CSNK1E, METTL16, FBXO45, ENSG00000259984, KBTBD8, AL031432.3, TMEM38B, CDC73, FOXP4-AS1, LTBP3, MINDY2, ENSG00000236677, NKRF, R3HDM2-DT, FBXO46, ICAM5, ZNF639, PYCR2, TMEM125, DLC1, CAT,
AC121338.2, TPD52L2, TMEM203, MPV17, CSTPP1, KRCC1, ABCC8, PTGR1, HIPK2, AC003101.2, ENSG00000228201, ENSG00000197182, MST1, DEPDC5, IRGQ, NRSN2, RHEBL1, PEX11B, DCAF5, BORCS7, CDON, FHIP1A-DT, UNC79, TMEM141, AC112721.2,
PLAC8, APOL2, THOC5, CLN6, DHX58, DEFB116, EXOSC3, CIAO2A, ZBTB21, TYW5, TAS2R6P, AC090360.1, CFLAR, ENSG00000258325, PIK3AP1, SLCO1A2, ERVFRD-1, SMU1, AC245884.1, ABCA11P, LRRK1, TMEM191C, PHF1, ENSG00000229927, SDS,
SEC14L1, SMYD1, AC022509.3, ACTL8, MATN1-AS1, MIR3169, VDAC2, ZMIZ2, SRRM4, AP2B1, STK25, ZNF180, VWA5A, RETREG2, CIDECP1, ASCC1, CAPG, RAB3C, C4orf51, CYBA, RILP, CCNE1, ZFX-AS1, SCAPER, SFXN5,
HOTAIRM1, IFI35, WDR77, MSH5, BCKDK, PPFIA1, VTRNA2-1, ENSG00000283528, ADHFE1, PARS2, TMEM52, ENSG00000271109, SPRED1, HEXD, SLC38A1, DNAJB4, AHDC1, RPL14, ENSG00000216621, TBK1, MTHFR, SLC7A6OS, LOC101927687, LONP1, ENSG00000279212,
ANKRD31, ENSG00000259827, ENSG00000177337, SOST, ALDH4A1, ZFYVE27, AP4S1, AC004637.1, GOLGA4, NR1I2, AC019118.2, RABGEF1, TIMM17A, LRRC59, DIP2B, RAB7B, ENSG00000213061, UBAP2, LRRFIP2, PAGR1, ENSG00000249141, PER1, CDK5, MRPL18, NUP93-DT,
GGH, PARP12, KCNT1, XPR1, MRPL2, AC093520.1, AK4, CASKIN2, ENSG00000272663, PMVK, HAUS5-DT, ENSG00000253917, SGPL1, WASHC5, ZC3H3, AGAP6, ST7L, C6orf136, SPTBN4, ARRDC3, CCDC126, FICD, FOXO3, AL161756.1, TPP1,
H6PD, HEXA, BCL10, LIMD1, ENSG00000280046, ANKRD36B, SYF2P2, CACFD1, CSDE1, DRC4, Z99774.1, AIP, AC090527.3, ZNF444, COPS7B, IFT52, THAP1, PPP3CB, PDCD6, ENSG00000247844, CTR9, INO80B-WBP1, LOC101929609, FN3KRP, RASAL1,
ENSG00000237864, DENND3, LOC124905092, SYCE2, TTF2, HSF2, PDCD2L, FAM21EP, GOLGA2, EMC3, TPM1, SRRD, FBXO22, MIR4470, AL162400.2, DPP3, HUWE1, SPATA24, ZNF710, AP3B1, RUSC2, TTYH3, ESPN, PIGS, ATL2,
MLLT6, NUP54, RABL6, DUSP28, AC007881.3, MACC1, SRP72, CERS1, PSMD7, TMCC1, AC025287.2, ELP6, RPL23AP82, MIR93, POMP, LSM5, IL17RA, SLC39A9, ENSG00000268364, SMAD5, ENSG00000245281, MYL12B, DDC, GLIS3, CRK,
ETNK1, TKTL2, SLC2A4, POPDC3, FTCD, MAD1L1, DNAJC27-AS1, THBS4, WDR83OS, AC242426.3, ANKS1A, TMEM145, SIRT3, HCG18, CLINT1, LINC00513, TNFSF14, HOXB-AS4, NOP14, RN7SL1, BCAS2, AATBC, TBCEL, RAB2B, PIGM,
LMNB2, ENSG00000276302, ADGRB3, NUDT16L1, PEAK1, TAPT1, ENPP4, LINC01446, ERO1B, B4GALT2, PIK3R2, ENSG00000251079, AP000692.2, ATG12, NEK2, ZNF57, ALG3, ENSG00000250264, NFX1, UBQLN1-AS1, POLDIP2, H3C11, PIEZO1, CCDC125, C5AR2,
NUDT13, KCTD9, ENSG00000260395, TMEM254, AL354892.1, ENSG00000231468, ENSG00000272459, PIK3R4, CCZ1, S100A13, TRIM14, PPFIA3, LOC124903031, MAN2C1, AC012467.1, MTAP, MSX2, RAB36, AC087565.2, P4HA1, TCAIM, APOD, RPS27, SCAF11, ST3GAL1,
AC011455.1, AC004156.1, TRIM39, ENSG00000271741, JUN, ENSG00000226553, GRPEL1, PRDX2, RNPC3-DT, BANP, IBA57, POLR2G, LINC01844, GPRASP3, ZNF549, MAEA, SKIDA1, BAG3, RPS25, HOGA1, ALG10B, ZNF23, GTF3C5, RPF2, SLC1A3,
MIR7849, SSR4P1, ZNF426-DT, ABHD16A, FSTL3, PCLAF, MEN1, Z98884.1, ENSG00000259080, BUB3, R3HDM2, GSK3B, ENSG00000258665, TRMT1L, CPEB2, PAQR4, AC009831.1, RNU4-55P, BOK, KANSL3, NUDT3, UPK3B, ZNF623, OSBPL3, EIF2B4,
ENSG00000225446, USP30, CTRB2, AC008991.1, IMPDH1, NUTM2B-AS1, FER, HIRA, ENSG00000283221, KATNA1, IL6ST, SAV1, NAV2, DHRS7B, SYT17, ATG5, AC008280.3, SOX2-OT, RHBDD1, ENSG00000234690, EPM2A, RTEL1-TNFRSF6B, LOC105372165, TM2D3, RPS6KB2,
TOE1, H2AC7, PDP2, NMRAL2P, MRPS34, RNF182, GDF15, IL32, AL359397.1, DDX10, PLAAT3, TIMM29, RPL27AP8, AC016027.1, MZT2A, ENSG00000261002, USP21, ALKBH3-AS1, HAVCR1, TMEM243, ELL3, MKNK1, ATP6AP1-DT, BCDIN3D, PDGFB,
PRODHLP, ENSG00000215483, ID3, RASGRF1, FRG1HP, ENPP6, FBXL14, ZNF514, ENSG00000275198, LCDR, CES2, IL34, TMEM230, SLC22A7, TOR3A, LITATS1, RPL24P2, DDX24, TP53RK, LEPROT, HYDIN, GTPBP2, TCP11L1, DUSP23, ENSG00000237436,
SBDSP1, ENSG00000280247, IREB2, TBCCD1, QRSL1, EPN2, ENSG00000259132, CDKN2B, RAD51D, CCDC66, MIR4716, TFRC, AC025283.2, ARRDC3-AS1, ENSG00000283563, CLTC, SAMM50, VAV3, AC239799.1, SPMIP8, ITGA7, TEF, GYPE, ENSG00000249846, ST20,
CRIM1, CTIF, C1D, PRMT6, PODNL1, SKIL, MAN1A2, TSPO, SP100, PHF20L1, BBS7, RBL1, PCNA, HAGHL, ENSG00000234928, HIVEP1, ADCK1, ZNF695, AC005288.1, AL139412.1, ENSG00000244560, DYNLT2B, PDE2A, CDC50A, SPATA4,
CFAP57, ZNF670-ZNF695, RNA5SP152, DFFB, XPC, AC090826.2, EBLN3P, KCNC4, OR10AB1P, LOC124900375, KLC2, FAU, APOA2, SLC16A1, AC112907.1, ZSWIM9, CANX, GHITM, SNRPD1, CCNT2, MIR638, AP2S1, REST, RNU6-1160P, CSKMT,
SNORA14B, SNRPF, AC254633.1, RN7SL672P, FAM91A1, ENSG00000230796, ZNF593, PIK3R3, REPIN1, CALCOCO1, GALNT2, RAVER1, ENSG00000205794, PAIP2, BCAN-AS2, SYS1-DBNDD2, ATP6V0A2, ZNF550, NDUFB3, ZNF599, FAM32A, TNS4, ENSG00000231579, NOL11, LOC124902629,
CDIN1, KLHL20, FBXO38, GALNT6, RTN4IP1, BUD31, AC120498.9, RNU6-914P, MITF, LINC00869, EMSY-DT, ENSG00000258311, LOC100130612, OOEP, SHPK, IRF2BPL, DNAJC11, PGAP4, AC096920.1, NSMCE1-DT, CCDC28B, AC087392.5, QARS1, DENND6B, HMGN3,
RPS19, NXF1, SEC61B, SIRT7, PNISR, TMOD3, KLF13, ENSG00000273345, LINC02071, BCL7C, NUDCD1, ADAMTSL4, ZBTB33, ENSG00000171570, GAA, GCA, XYLB, RAD18, ARL5B, CT45A1, SELENOH, ZNF747-DT, SLC38A10, EFCAB10, AC104564.4,
LINC01431, TSTD2, MRPL10, DISC1, AC107976.1, MNMIP1, B3GAT3, ERCC6L2-AS1, LINC02609, UQCRQ, ZSCAN5A-AS1, ENSG00000269181, CALM1, ZNF674, HOXC-AS1, SBNO2, ENSG00000244036, DIMT1, UBAC2-AS1, AL009181.1, EEF1A2, EFCAB13, NAA80, ZMYND11, MIR7845,
NDUFV3, NCOR1P2, ANAPC16, SH2D3A, ENSG00000223745, POLR1G, TRAK1, WASHC2C, IDE, BLVRA, HOXA9, RNASEH1, TAF9, CNTRL, ZNF24, EBF1, TBCB, FHDC1, DDX25, LINC02321, LOC107984948, CD47, ENSG00000254483, C19orf53, FAM187A,
GSTCD, PCK1, NUDT18, TSKU-AS1, TMEM135, CCNF, ENSG00000272170, ENSG00000237021, ANPEP, ENSG00000253477, ENSG00000148362, ABHD14A-ACY1, TMEM205, SFMBT2, DLAT, TRMU, PPP1R21, AC067930.1, RPA1, SMIM29, PTMS, PCGF3-AS1, YPEL3, EIF3H, RTN4,
LINC00680, RNA5S17, SYTL2, BHLHA15, LURAP1L-AS1, ZNF84, CAP1P2, AC009560.1, EIF4E2, OTUB2, ENSG00000273885, CTBP1-DT, TRIM8, SBNO1-AS1, MDM4, SLC22A11, VRK3, RBBP9, KDM4C, EFNA1, GMPPA, KARS1, AP005264.1, ENSG00000156273, NOX5,
LRTM2, SLC7A2, GNG12-AS1, SNORD115-5, RN7SKP175, S100A1, RAB11A, AP006219.1, ENSG00000223436, CNOT2, GLUD1P3, UPK1A, SOX8, RNU6-92P, FBXO41, AC068491.3, WIPF2, AC007795.1, PPM1H, YPEL5, ENSG00000280331, ACTN1-DT, AARS2, SEC61G, RIPK2,
FBF1, NDUFB9, SFI1, AP1AR, MTFMT, SHCBP1, SNORD118, RN7SL283P, NEK8, ENSG00000223398, GOLGA8A, ZNF747, STARD7, PCSK2, AP005273.1, CSMD1, ENSG00000260282, STC2, ENSG00000215878, WDHD1, CHD1, TEDC1, ORMDL3, CIP2A, AL008721.2,
SERINC3, ENSG00000242073, ZNF768, GSN, CCT4, AC142472.1, SSR4, RNF10, ENSG00000277142, HESX1, KRT8P6, ENSG00000275646, ENSG00000266969, TGDS, AC084809.1, ENSG00000232480, RNU6-8, DAZAP2, MYCBP2-AS1, S100PBP, B3GALT9, STARD3, CACTIN-AS1, GOSR1, LOC100505942,
CD109, ENSG00000279227, PPID, KDM2A, MSH5-SAPCD1, METAP1, CDCA8, COPB2-DT, AL590787.1, MYDGF, INVS, OAZ3, HECTD3, DGKZ, ZNF181, ZNF260, NUDT5, ENSG00000255552, FAM227A, GSKIP, AC092119.2, ATF5, C8orf58, HOXD3, LEF1-AS1,
LINC00652, DTX4, UBC, ENSG00000275130, ENSG00000240875, IL1RN, KCNK15, LRBA, HMGA2, NDUFA12, ATG16L1, RNMT, REEP4, ENSG00000217094, PRR12, PGS1, MTHFD2L, TTC39A-AS1, FN3K, MEA1, CD101-AS1, GET1, SPTB, ENSG00000229345, STT3A,
AVEN, ENSG00000272081, RABGAP1, HMOX1, PSTK, AC022146.2, PRPF4, MSANTD2, RTF1, TCEAL1, LOC105369908, HLF, PDLIM4, ZNF317, ENSG00000277583, ORMDL2, PURPL, RSL24D1, SMG5, NUDT21, RNU6-450P, LASP1, BX323046.1, SH3RF2, CCNB1IP1,
ANKRD20A11P, OASL, SH3GL1, AGPAT1, ENSG00000124224, PERP, STAG1, RRAGC-DT, RPL29, DFFA, ADPGK, AC105020.6, ENSG00000237276, UBXN2B, TAF13, LRFN4, KLHDC9, DDX5, PHPT1, TPP2, PASD1, AL031710.2, ATP8B1, NUB1, VWA7,
ENHO, LIPA, ZBTB2, ZNF367, MTFR2, CCDC88B, EBAG9, CROCCP3, SCML4, STX10, LYAR, SCIN, ETFA, UMPS, TCAP, LINC02583, PCM1, AC129492.2, AL355607.1, CCT7, AC104389.2, C1orf56, AC073389.1, AC074044.1, KDM7A,
AP002761.4, CBLB, ENTREP3, MTERF4, SS18, KAZALD1, VPS9D1, MPG, FAM217B, ADGRL1, ABCE1, DUT-AS1, ADGRL1-AS1, DDX1, CYP51A1, BTBD7, MARVELD3, TOP1, FAM86GP, ART5, MIR6508, AC016700.3, GANAB, CCDC28A-AS1, RPS4Y1,
IFTAP, PNPLA7, RMI2, LOC124906209, CTTNBP2, H2AC25, AC011450.1, CDC26, NOA1, MAD2L1BP, MIR3142HG, DDOST, THTPA, FOLR2, RNF149, MAP4K2, CRELD1, PIK3CA, ATP5MC3, MIMS1, ENSG00000258101, ENSG00000264300, UBXN4, HYPK, UBIAD1,
ZKSCAN8, VGLL3, ENSG00000254140, MDN1, CSNK2B, ENSG00000273784, ODF2L, PSMG3, STXBP2, TNFRSF10B, ENSG00000254678, SNORD54, CEP192P1, ENSG00000279086, VEGFA, ZNF460-AS1, ENSG00000253603, ENSG00000268790, TNFRSF14, EDRF1-DT, BLK, CASZ1, VPS51, ENSG00000270980, FRYL,
POLM, ZNF34, SNORA71D, STX16-NPEPL1, GRK4, CEP76, MYL12-AS1, ENSG00000272145, ENSG00000259405, LOC124902076, TMEM164, ANKRD29, GIT1, ACYP2, ENSG00000279362, TMCC3, ZCCHC2, UGGT1, RAB24, CENPM, ACOT8, ANKRD24, TMEM91, MICU2, PABPC4,
SLC43A1, RPS6KA3, ENSG00000266929, USP20, AL035427.1, VAMP4, ETFB, TNIP2, SYT11, ZNF678, SRPK2, AC110285.5, FAF1, CC2D1B, CAPZA1, SLC25A44, MLLT10, ENSG00000251298, RAB17-DT, NPTN, THAP12, CCDC186, PEX39, KLF2, SHBG,
BRF2, CSF2RA, CDC123, MSH6, NUAK2, CDK5RAP3, CDHR3, STIM1, ARHGEF2-AS2, RNF44, ATP7A, SULT1A1, DHX35, ITM2A, MOK, RABL3, PEX16, PTPN21, C19orf33, OXA1L, MIR3939, CDC20-DT, SNRK, LINC02987, INTS8,
CREBZF, TFG, ZNF736, POLR1H, B4GALT5, SELENOF, LOC124904686, POP5, PITPNC1, EXOG, TBP, KLHDC8B, AC024651.2, KDM2B, ENSG00000227482, ACAP3, TSC22D1, KMT2E, FRS2, GPI, ATM, CLIC3, UNC50, SIGMAR1, SLMAP,
LOC105374524, CSTF2T, NKAPP1, RELL1, PIGU, P4HB, AGAP1-IT1, SLC9A5, TSGA10IP, ENSG00000279584, CHCHD2, MEGF6, ENSG00000269107, AC004908.2, RHBDL3, ENSG00000279322, LCN8, IFT70B, BTRC, MEMO1, BRIX1, ZNF169, AC100835.1, KCNMB4, DIDO1,
FNBP4, ADAM10, FAM86EP, UBE4B, METTL1, RBM33, WDR20, LRRC27, PDHA1, CEBPZ, GPR78, GORAB-AS1, HOXA1, ITFG2, LINC00570, KIAA1217, ZNHIT1, LYSMD2, SIKE1, ENSG00000255835, MIR5011, CCNL1, AC022509.4, MDS2, SLC35A3,
CYP51A1-AS1, ENSG00000257135, PMF1, TTC23L-AS1, CENPK, TMEM129, KAT5, NPB, ENSG00000269307, AC009097.4, BSDC1, ENDOG, WDFY2, JPH2, SNORD108, PHOX2A, ENSG00000206417, RASSF1-AS1, TMEM208, EZHIP, LOC102723324, AC004053.1, FREM1, AL137009.1, COPS3,
ASIC3, PRPF39-DT, SH2D4A, ENSG00000213160, CEMP1, ATAD2, TPMT, BIN1, ZNF548, ENSG00000279579, ZSCAN31, TRAIP, CD68, NPLOC4, PHYHIP, ARHGAP27, LSG1, AC243585.2, UCA1, BZW2, MEPCE, ENSG00000256030, AL157813.1, ENSG00000270024, CFAP298,
AC026202.2, GRHL2, UTP18, PLEKHM1, FOXP3, ENSG00000237298, RAB1B, NEU1, FRMD4B, SLC66A3, ENSG00000139323, SPRED2, FLOT1, ENSG00000280217, SUB1, CCDC144NL, SBNO1, ENSG00000268784, ARID3A, PARP1, BOD1, GAN, CADM1, USP12, GPS1,
LINC01569, TRMT112, SEMA4B, SORCS2, PRC1, VPS37B, IDH1, SNHG1, ADAD2, ARSD, MIR4515, MIR6801, DENND1C, OTX1, NOL8, SLC12A5-AS1, TSPEAR-AS1, TMEM183A, Y_RNA, IL36RN, ZNHIT2, MIR4734, BBS7-DT, AC027763.2, PAXBP1-AS1,
EFNA5, CHORDC1, ENSG00000182057, FBXO21, CCDC88C, ADGRV1, SNORA50C, MYO6, VWA5B2, EIF2A, ABCA15P, ENSG00000218018, MIR502, STMN3, KLHDC4, MROH8, CDK17, TMEM64, MCRS1, PLA2G15, CEP83-DT, ZNF589, UBE2W, UBE2E1, MCCC1,
FEM1C, LOC100129554, DIS3, CZIB, ENSG00000124593, LRRC23, MTM1, STAT2, SHISA5, PRUNE1, SNORA13, COX5B, PCOLCE-AS1, FAM169BP, PFDN5, ADCK5, EBF4, ALDOC, ITGB2-AS1, C20orf96, NRAV, PNPLA6, ANKRD12, LOC124900306, LINC02610,
C8orf88, C9orf43, BTG1, ENSG00000232104, FAM149B1, SLC43A2, PPP3CB-AS1, EIF4A2, LINC02525, SOX13, SEPHS1, ARHGAP4, RSPRY1, ATP5F1C, ELOA, MXRA7, TTC31, ATP5MC2, ENSG00000276206, C1orf35, NEK3, CFAP95, DBN1, ENSG00000213620, RPL27AP2,
TSACC, TLL1, ENSG00000245694, ENSG00000231840, UBTF, PGGT1B, XPO4, SLC30A5, ENSG00000261423, TEAD4, ZCCHC8, BCL7B, OS9, ALG10, POLR2J2-UPK3BL1, BARHL1, USP7-AS1, ACSS1, ENSG00000196295, INTS15, PSRC1, BIRC6, SEL1L3, BOP1, GALNT11,
ATP5PO, ENSG00000203761, TMED3, SMCO4, AC000035.1, NDUFA3, NTAN1, NARS2, CTDSP1, GMFB, NIPA2, ENSG00000232044, RNA5SP454, RNF43, STAM2, DEDD, METTL3, ERICH6B, TMEM11-DT, CASP6, EOLA2, TIMM22, LOC105377134, ENSG00000258017, PMS2,
RRP8, AP3D1, SNAP47, PSMD13, KCNAB2, AC051619.8, RDH10-AS1, SNHG32, MRPL47, TAFA4, NUP62CL, PTPRG, TRIM65, RNVU1-28, TRNT1, AC021016.3, AC087280.2, B3GNT3, APPL2, RCL1, STX11, SH3YL1, H1-10, CFAP97, USP34-DT,
MAFB, SLCO5A1-AS1, ITSN2, PGAP3, PPM1G, RNVU1-15, AKT2, SEMA3E, ENSG00000270316, RLIG1, RUMY2, POLD1, SLC7A11, OTUD5, WDR46, DPEP1, SNRNP27, ZNF219, TRMT5, ENSG00000235494, CYP4X1, SUMO1, LOC124906712, KLHL28, ZCCHC9,
EGLN3, NADSYN1, RNU6-29P, HEATR5B, AC005618.3, PSMD11, CEP162, TTYH1, TSLIG3C, DIP2A, TFCP2, AC044839.2, AC020978.3, POLR2D, ENSG00000266009, PLEKHB2, SLC14A1, DNAAF5, RBM33-DT, MCAT, LHX2, CTNS, BHLHE40-AS1, TBC1D13, CACNA1H,
CDKN2C, ATP6AP2, DZIP1, ENSG00000228839, LUC7L2, AC083880.1, SLC19A2, SNORD115-37, NEK7, CAPN2, SRP54, ENSG00000277830, ANGPT1, RBM17, ARX, DPH5-DT, PLBD2, STAP1, ATF7IP2, NIPSNAP2, WSB1, AL139383.1, LOC107985532, ACSL6, PPP1R15A,
FEM1A, ZFP36, ENSG00000236008, ENSG00000279113, CDK18, NEPRO-AS1, UBE3D, UNKL, CYSRT1, EPB41L5, ABCD1, SLC71A2, IQANK1, LAMB2, ENSG00000253858, GDPD1, AC073842.2, MRPS6, LL0XNC01-250H12.3, SLC22A31, SPEG, RPP14, ENSG00000246560, OCIAD2, ENSG00000236021,
EPM2AIP1, ATP5F1E, DEK, ANKRD42-DT, ALG1L5P, UQCC5, ENSG00000263748, GPN2, ASAP2, DNM1L, S100A11, TAF1B, PAK1IP1, AL139099.1, PELP1-DT, ANXA2, MTG2, CERS6, HYKK, HYCC1, SURF2, U2AF1L4, CCDC39-AS1, CEP295, CNGA4,
TMEM80, DCAF10, BAG4, LYPD6B, TXNRD2, MAPK8IP3, ENSG00000279824, ENSG00000244513, PGR, AIFM2, ZSWIM4, C4orf46, AL137856.1, PRKY, TOMM40L, ENSG00000248807, ENSG00000253669, AP005137.2, ENSG00000224086, ASTN2, SLC25A39, PGAM1, TAX1BP1-AS1, RGMA, ZNF507,
LFNG, RNF215, NDST2, ANKRD16, NXNL2, CBX2, PRPF18, AL139424.1, FAM90A1, ENSG00000261761, FRAS1, GTF2IP4, AC123912.4, ENSG00000213032, CMC1, TMEM65, LOC105372738, IMMP1L, SGF29, RNF166, ENSG00000220804, LOC101927793, PAM16, RNU1-22P, PRPF39,
RETSAT, NABP2, ENSG00000263096, HEXIM2, LMBRD1, MEX3D, H2AC21, THAP5, DRC10, AL353708.3, TARS2, FZD8, SETD5, AC097641.2, KIFC1, APPBP2, ENSG00000272894, STUB1-DT, ENSG00000274430, LRRC37B, MEGF8, DNAJC17, TRAF7, ZNF253, LTBP4,
ENSG00000255507, STRN3, AC008443.3, ENSG00000254067, LLGL2, C9, PTPRO, MIR933, ENSG00000227398, ENSG00000256566, UBB, MATCAP2, SPATS2, SMCR8, LDLRAP1, GRHL2-DT, RPS15, APOM, CORO1A, CASP4, SCAF1, SNHG29, LOC124902847, TMEM67, BCR,
ABCB8, FAM78A, AMIGO2, MGST3, SEC61A1, TUSC1, HIGD2B, FAM216A, NUFIP2, AC021534.1, ENSG00000272869, CUTALP, CASP8, RPL26L1, ZBTB11, ENSG00000232848, SKA3, HERPUD2, DNAJB5-DT, AC005606.2, ATP2C2, DUT, AC084018.1, HNRNPF, HECA,
ENSG00000175170, CIART, GON4L, PPP1R12B, JOSD1, ENSG00000258655, ENSG00000255864, ENSG00000250496, QTRT2, MYL3, AC027307.1, POLR1HASP, NR1H3, TSEN2, ENSG00000240429, LINC00934, PABPN1, KANSL2, WDR35, POU2F2, LOC613206, CHKA, ENSG00000249283, WNT9B, RPS3,
TRIT1, LARS2, ENSG00000229931, TXNDC15, AL450344.3, MCMDC2, CYP11B1, GNGT1, MPC2, CBFA2T3, KCTD1, CSF1R, ENSG00000249572, GLYR1, AMFR, TICRR, ZNF587, IGF2BP1, ZMYM5, SNX10, ZNF280A, OBSCN-AS1, DNAJC2, CAMKMT, LOC101927572
